Congenital sucrase-isomaltase deficiency
Homo sapiens, Orphanet rare diseases and associated genes

A rare, genetic, congenital carbohydrate intolerance disorder characterized by lack of endogenous sucrase activity, marked reduction in isomaltase activity, and moderate decrease in maltase activity, and clinically manifesting with diarrhea, abdominal pain and bloating, failure to thrive.

Identifier: ORPHA:35122
Parent terms: is a Disorder of carbohydrate absorption and transport; is a Congenital intestinal disease due to an enzymatic defect

Associated genes (1):
- SI (sucrase-isomaltase): disease-causing germline mutation(s)
